Organism: Mus musculus
Source: miEAA, NPInter mature

microRNAs (2):
mmu-miR-219a-5p, mmu-miR-299a-5p

microRNA set: NONMMUG022870
